TNFSF13B (Homo sapiens): relations recorded in curated interaction databases

TNFSF13B interacts with AKTIP (IntAct/BioGRID) [PMID 26186194, 28514442, 30833792, 33961781]; ALDH3A2 (IntAct/BioGRID) [PMID 30833792]; APP (BioGRID) [PMID 21832049]; ARFGAP1 (IntAct/BioGRID) [PMID 30833792]; ARFGEF3 (IntAct/BioGRID) [PMID 30833792]; ARSK (BioGRID) [PMID 26186194]; ASB1 (HPRD) [PMID 16325183]; ASB12 (HPRD) [PMID 16325183]; ASB2 (HPRD) [PMID 16325183]; ASB7 (HPRD) [PMID 16325183]; BPNT2 (IntAct/BioGRID) [PMID 26186194, 28514442]; BRAT1 (IntAct/BioGRID) [PMID 26186194, 28514442, 33961781]; BTAF1 (BioGRID) [PMID 26186194]; BZW2 (IntAct/BioGRID) [PMID 30833792]; CAND1 (IntAct/BioGRID) [PMID 30833792]; CAND2 (IntAct/BioGRID) [PMID 26186194, 28514442, 33961781]; CEBPE (IntAct) [PMID 33179750]; CHST12 (BioGRID) [PMID 26186194]; CIP2A (IntAct/BioGRID) [PMID 30833792]; CLU (IntAct/BioGRID) [PMID 30833792]; COPG1 (IntAct/BioGRID) [PMID 30833792]; COPS3 (IntAct/BioGRID) [PMID 30833792]; CSE1L (IntAct/BioGRID) [PMID 30833792]; CUL5 (HPRD) [PMID 16325183]; CYBA (BioGRID) [PMID 33961781].
TNFSF13B interacts with DYM (IntAct/BioGRID) [PMID 28514442]; EIF2B1 (IntAct/BioGRID) [PMID 30833792]; EIF2B2 (IntAct/BioGRID) [PMID 30833792]; EIF2B3 (IntAct/BioGRID) [PMID 30833792]; EIF2B4 (IntAct/BioGRID) [PMID 30833792]; EIF2B5 (IntAct/BioGRID) [PMID 30833792]; EIF3K (IntAct/BioGRID) [PMID 30833792]; EXOC1 (IntAct/BioGRID) [PMID 30833792]; EXOC2 (IntAct/BioGRID) [PMID 30833792]; EXOC7 (IntAct/BioGRID) [PMID 30833792]; FAM118A (IntAct/BioGRID) [PMID 26186194, 28514442, 33961781]; FANCD2 (IntAct/BioGRID) [PMID 26186194, 30833792]; FHIP1B (IntAct/BioGRID) [PMID 26186194, 28514442, 33961781]; FHIP2A (IntAct/BioGRID) [PMID 26186194, 28514442, 30833792, 33961781]; GCN1 (BioGRID) [PMID 30833792]; GEMIN4 (IntAct/BioGRID) [PMID 30833792]; GEMIN5 (IntAct/BioGRID) [PMID 30833792]; GRAMD1A (IntAct/BioGRID) [PMID 30833792]; GRAMD1B (IntAct/BioGRID) [PMID 30833792]; HEATR1 (IntAct/BioGRID) [PMID 26186194, 30833792]; HEATR3 (IntAct/BioGRID) [PMID 30833792]; HLA-DPB1 (BioGRID) [PMID 26186194]; HOOK1 (IntAct/BioGRID) [PMID 26186194, 28514442, 33961781]; HOOK2 (IntAct/BioGRID) [PMID 26186194, 28514442, 30833792, 33961781]; HOOK3 (IntAct/BioGRID) [PMID 26186194, 28514442, 30833792, 33961781].
TNFSF13B interacts with IPO11 (IntAct/BioGRID) [PMID 26186194, 28514442, 30833792, 33961781]; IPO7 (IntAct/BioGRID) [PMID 26186194, 30833792]; IPO8 (IntAct/BioGRID) [PMID 26186194, 28514442, 30833792, 33961781]; IPO9 (IntAct/BioGRID) [PMID 26186194, 28514442, 30833792]; IRF2 (IntAct) [PMID 33179750]; ITGA7 (IntAct/BioGRID) [PMID 26186194, 28514442]; ITGAV (IntAct/BioGRID) [PMID 28514442, 33961781]; ITGB1 (IntAct/BioGRID) [PMID 26186194, 28514442]; KIF14 (IntAct/BioGRID) [PMID 30833792]; KPNB1 (IntAct/BioGRID) [PMID 30833792]; LRIG3 (BioGRID) [PMID 26186194]; MAP3K15 (IntAct/BioGRID) [PMID 26186194, 28514442, 33961781]; MAP3K5 (IntAct/BioGRID) [PMID 26186194, 28514442, 33961781]; MAP3K6 (IntAct/BioGRID) [PMID 26186194, 28514442, 33961781]; MARS1 (IntAct/BioGRID) [PMID 30833792]; MDN1 (IntAct/BioGRID) [PMID 30833792]; MFAP3 (IntAct/BioGRID) [PMID 26186194, 28514442, 33961781]; MFAP4 (IntAct/BioGRID) [PMID 30833792]; MON2 (BioGRID) [PMID 26186194, 30833792, 33961781]; MSH2 (IntAct/BioGRID) [PMID 30833792]; MSH6 (IntAct/BioGRID) [PMID 30833792]; MTOR (IntAct/BioGRID) [PMID 30833792]; NCAPD2 (IntAct/BioGRID) [PMID 30833792]; NCAPG (IntAct/BioGRID) [PMID 26186194, 28514442, 30833792, 33961781]; NCAPG2 (IntAct/BioGRID) [PMID 30833792].
TNFSF13B interacts with NCAPH (IntAct/BioGRID) [PMID 30833792]; NF1 (IntAct/BioGRID) [PMID 26186194, 28514442, 33961781]; NFKB2 (IntAct/BioGRID) [PMID 30833792]; NUP133 (IntAct/BioGRID) [PMID 30833792]; NUP155 (IntAct/BioGRID) [PMID 30833792]; NUP188 (IntAct/BioGRID) [PMID 30833792]; NUP85 (IntAct/BioGRID) [PMID 26186194, 30833792]; PDS5A (IntAct/BioGRID) [PMID 30833792]; PDSS1 (IntAct/BioGRID) [PMID 26186194, 28514442, 33961781]; PIGQ (IntAct/BioGRID) [PMID 26186194, 28514442, 33961781]; PLOD2 (IntAct/BioGRID) [PMID 30833792]; PPFIBP1 (IntAct/BioGRID) [PMID 30833792]; PRKDC (IntAct/BioGRID) [PMID 30833792]; PXYLP1 (IntAct/BioGRID) [PMID 28514442]; RANBP1 (BioGRID) [PMID 30833792]; RANBP2 (IntAct/BioGRID) [PMID 30833792]; RANBP6 (IntAct/BioGRID) [PMID 26186194, 28514442, 30833792, 33961781]; RNF7 (HPRD) [PMID 16325183]; SAAL1 (IntAct/BioGRID) [PMID 26186194, 28514442, 30833792, 33961781]; SH2B2 (HPRD) [PMID 15231829]; SLIRP (IntAct/BioGRID) [PMID 30833792]; SMC2 (IntAct/BioGRID) [PMID 30833792]; SMC4 (IntAct/BioGRID) [PMID 30833792]; SMN1 (IntAct) [PMID 30833792]; SMN2 (IntAct) [PMID 30833792].
TNFSF13B interacts with SP110 (BioGRID) [PMID 31753913]; STAT1 (IntAct) [PMID 23271704]; TBC1D15 (IntAct/BioGRID) [PMID 30833792]; TFRC (IntAct/BioGRID) [PMID 30833792]; TMEM131 (IntAct/BioGRID) [PMID 26186194, 28514442, 33961781]; TMEM39A (BioGRID) [PMID 26186194]; TNFRSF13B (BIND/IntAct/DIP/BioGRID/HPRD) [PMID 10801128, 10880535, 10956646, 16007086, 23493554]; TNFRSF13C (BIND/BioGRID/HPRD) [PMID 12721620, 12755599, 23493554]; TNFRSF17 (BIND/IntAct/BioGRID/HPRD) [PMID 10801128, 10908663, 12721620]; TNFSF12 (BioGRID) [PMID 23493554]; TNFSF13 (BioGRID/HPRD) [PMID 12370363]; TNPO1 (IntAct/BioGRID) [PMID 30833792]; TNPO2 (IntAct/BioGRID) [PMID 26186194, 28514442, 33961781]; TRIP13 (IntAct/BioGRID) [PMID 30833792]; TSC2 (IntAct/BioGRID) [PMID 30833792]; TTC17 (IntAct/BioGRID) [PMID 26186194, 28514442, 33961781]; UBE3C (IntAct/BioGRID) [PMID 30833792]; USP34 (IntAct/BioGRID) [PMID 30833792]; VTI1B (IntAct/BioGRID) [PMID 26186194, 28514442, 33961781]; XPO1 (IntAct/BioGRID) [PMID 30833792]; XPO4 (IntAct/BioGRID) [PMID 26186194, 28514442, 30833792, 33961781]; XPO5 (IntAct/BioGRID) [PMID 30833792]; XPOT (IntAct/BioGRID) [PMID 30833792]; YWHAG (IntAct/BioGRID) [PMID 30833792]; YWHAQ (IntAct/BioGRID) [PMID 30833792].